Organism: Aspergillus nidulans FGSC A4
Source: Gene Ontology annotations
Aspect: biological process
Evidence codes: IBA biological aspect of ancestor

Genes annotated directly (1):
- ANIA_08967 (FAD-binding oxidoreductase): involved in, IBA

Further genes annotated to more specific terms (53):
ANIA_03013, erg13, ANIA_07575, erg10B, ANIA_00487, ANIA_04208, ANIA_04373, ANIA_07211, ANIA_09275, ANIA_07926, ANIA_00521, erg8, atg26, ANIA_01614, ANIA_01798, ANIA_05868, ANIA_04684, erg12, ANIA_02069, erg4, ANIA_06386, ANIA_09446, erg5, ANIA_00851, idi1,
ANIA_01607, erg2, erg4A, ANIA_04465, mcr1, hmg1, erg1, ANIA_08283, ANIA_11065, ANIA_03061, cprA, ANIA_02404, ANIA_09496, ANIA_08249, erg24B, ANIA_01593, ANIA_11081, ANIA_03638, erg6, ANIA_08907, erg9, ANIA_01901, ANIA_05585, ANIA_06973, ANIA_06506,
ANIA_02830, ANIA_00949, ANIA_04243

GO term: steroid metabolic process
The chemical reactions and pathways involving steroids, compounds with a 1,2,cyclopentanoperhydrophenanthrene nucleus.
Identifier: GO:0008202
Synonyms: steroid metabolism
Parent terms: is a lipid metabolic process
Child terms with annotated genes: steroid biosynthetic process (41); steroid catabolic process (1); sterol metabolic process (52)
